iodide transport
Mus musculus, Gene Ontology annotations

The directed movement of iodide into, out of or within a cell, or between cells, by means of some agent such as a transporter or pore.

Identifier: GO:0015705
Parent terms: is a monoatomic anion transport; is a inorganic anion transport
Child terms with annotated genes: iodide transmembrane transport (2)
Aspect: biological process
Evidence codes: IDA direct assay; IEA electronic annotation; IMP mutant phenotype; ISO sequence orthology; ISS sequence or structural similarity

Genes annotated directly (9):
- Slc26a7 (solute carrier family 26, member 7): involved in, IDA PMID:15591059; IMP PMID:30333321; IMP PMID:35788623; IEA; 1 more
- Tg (thyroglobulin): acts upstream of or within, IMP (occurs in thyroid gland) PMID:3803305
- Ano1 (anoctamin 1, calcium activated chloride channel): involved in, ISO; IEA
- Kcne2 (potassium voltage-gated channel, Isk-related subfamily, gene 2): involved in, IMP PMID:22549510
- Slc5a8 (solute carrier family 5 (iodide transporter), member 8): involved in, ISS; IEA; ISO
- Kcnq1 (potassium voltage-gated channel, subfamily Q, member 1): involved in, IMP PMID:22549510
- Slc5a5 (solute carrier family 5 (sodium iodide symporter), member 5): involved in, IEA; ISO
- Mfsd8 (major facilitator superfamily domain containing 8): involved in, IEA
- Slc26a4 (solute carrier family 26, member 4): involved in, ISO

Further genes annotated to more specific terms (1):
- Slc5a6 (solute carrier family 5 (sodium-dependent vitamin transporter), member 6)
